Organism: Homo sapiens
Source: Enrichr library Rummagene transcription factors
Set type: gene sets mined from supplementary tables of open-access papers
Resource: https://rummagene.com/

Genes (41):
HOXC10 HOXC6 HOXC12 HOXB13 HOXC4 FOXA1 HOXA9 HOXA11 DACH1 HOXB8 GLI2 FOXA2 HOXD4 ESR1 EZH2 HOXB1 GATA6 JUN DLX2 HOXC5 ISL1 DNMT3B HOXA2 FOXP2 GATA1
DLX1 HAND1 KLF2 HOXA7 EGR3 HOXB3 HOXA3 HTR7 HOXC9 HOXD1 HOXB5 FOXP3 FOXP1 HOXA10 HOXD10 IRX4

Gene set: PMC4273554-TSWJ2014-186508.pdf-8-CDX2 CDX2
Study: PMC4273554
